positive regulation of type 2 immune response
Canis lupus familiaris, Gene Ontology annotations

Any process that activates or increases the frequency, rate, or extent of a type 2 immune response.

Identifier: GO:0002830
Synonyms: up regulation of type 2 immune response; up-regulation of type 2 immune response; upregulation of type 2 immune response
Parent terms: is a regulation of type 2 immune response; is a positive regulation of immune response
Regulates: positively regulates type 2 immune response
Child terms with annotated genes: positive regulation of T-helper 2 cell differentiation (2); positive regulation of T-helper 2 cell cytokine production (3)
Aspect: biological process
Evidence codes: IEA electronic annotation

Genes annotated directly (2):
- CD74 (CD74 molecule): involved in, IEA
- NOD2 (nucleotide binding oligomerization domain containing 2): involved in, IEA

Further genes annotated to more specific terms (4):
- DENND1B (DENN domain containing 1B)
- PRKCZ (protein kinase C zeta)
- RARA (retinoic acid receptor alpha)
- RSAD2 (radical S-adenosyl methionine domain containing 2)
